# BIOCARTA_MET_PATHWAY

Organism: Rattus norvegicus
Source: MSigDB C2, Enrichment Map gene sets
Note: members projected from human orthologs

Genes (30):
Gab1, Mapk3, Pak1, Rap1a, Grb2, Stat3, Rasa1, Sos1, Itgb1, Mapk1, Pten, Crkl, Rap1b, Pik3cg, Mapk8, Pik3r1, Map2k1, Jun, Hras, Ptpn11, Raf1, Acta1, Map4k1, Fos, Hgf,
Elk1, Crk, Ptk2b, Met, Map2k2
